# SCC-15

Organism: Homo sapiens
Source: Harmonizome dataset Sanger Dependency Map Cancer Cell Line Proteomics
Set type: cell line
Association: gene-cell line associations by differential expression of genes across cell lines
Measurement: protein expression by mass spectrometry

cell line derived from Oral Cavity Carcinoma Tumour (Cell Model Passports, SIDM01083)

Higher abundance (98):
AAMDC ADAM10 ADAMTS12 AIM2 ALG2 ATF7IP AURKA BANF1 BCLAF1 BET1L BRINP1 BSDC1 CCNK CHD7 COL17A1 CORO2A CRELD2 DSP EHBP1L1 EPN3 ESRRA FAAH FOXK1 FUT8 GBF1
GNG10 GOLGA2 GOLGA4 GSE1 HLA-E HMOX2 HRAS ID1 ITGA6 KMT2C KRT5 LEMD2 MAN2C1 MAP4K5 MCTP1 MDC1 MGME1 MPDZ MPRIP MRPL54 MTFR1 MYT1L NAT10 NBEAL1 NKRF
NOM1 NOMO1 NUDT8 NVL PC PHF14 PHF2 PKP3 PLSCR3 PLXNB2 PPFIA1 PTPN2 PTPRE PTPRK RAB1B RAB2B RALGAPA1 RHOD RILPL1 SART1 SDE2 SIX1 SLC3A2 SLC7A5 SLIT1
SLTM SNF8 SNRPB2 SRGAP2 STX5 STX7 SUPT3H SYTL1 SYVN1 TANC1 TBC1D15 TMED1 TMEM201 TMOD1 TNFAIP2 TRABD TXNL4A VAMP5 VTI1B WDR18 XPO7 XRN2 ZFPL1

Lower abundance (96):
- PRKAR1B (protein kinase cAMP-dependent type I regulatory subunit beta)
- TBCE (tubulin folding cofactor E)
- WDR48 (WD repeat domain 48)
- IFT27 (intraflagellar transport 27)
- CDC42BPA (CDC42 binding protein kinase alpha)
- ACTR10 (actin related protein 10)
- FADS1 (fatty acid desaturase 1)
- C9orf78 (chromosome 9 open reading frame 78)
- ACLY (ATP citrate lyase)
- GNPDA1 (glucosamine-6-phosphate deaminase 1)
- QNG1 (Q-nucleotide N-glycosylase 1)
- SLC52A2 (solute carrier family 52 member 2)
- CAMK2D (calcium/calmodulin dependent protein kinase II delta)
- COA4 (cytochrome c oxidase assembly factor 4 homolog)
- PCMT1 (protein-L-isoaspartate (D-aspartate) O-methyltransferase)
- GRN (granulin precursor)
- UBE2V2 (ubiquitin conjugating enzyme E2 V2)
- CLCN3 (Cl-/H+ antiporter 3)
- HELZ (helicase with zinc finger)
- POLA2 (DNA polymerase alpha 2, accessory subunit)
- EZH2 (enhancer of zeste 2 polycomb repressive complex 2 subunit)
- ZFYVE1 (zinc finger FYVE-type containing 1)
- UBQLN4 (ubiquilin 4)
- CCDC90B (coiled-coil domain containing 90B)
- FMNL2 (formin like 2)
- VRK2 (VRK serine/threonine kinase 2)
- FGD3 (FYVE, RhoGEF and PH domain containing 3)
- NUDCD3 (NudC domain containing 3)
- FLAD1 (flavin adenine dinucleotide synthetase 1)
- HEATR3 (HEAT repeat containing 3)
- BLMH (bleomycin hydrolase)
- RBPJ (recombination signal binding protein for immunoglobulin kappa J region)
- SSBP3 (single stranded DNA binding protein 3)
- PAPOLA (poly(A) polymerase alpha)
- SKIC2 (SKI2 subunit of superkiller complex)
- SMYD5 (SMYD family member 5)
- ELP3 (elongator acetyltransferase complex subunit 3)
- EVA1A (eva-1 homolog A, regulator of programmed cell death)
- SEC23IP (SEC23 interacting protein)
- CCDC22 (CCC complex scaffolding subunit CCDC22)
- UFC1 (ubiquitin-fold modifier conjugating enzyme 1)
- CBL (Cbl proto-oncogene)
- MEMO1 (mediator of cell motility 1)
- TNFRSF10B (TNF receptor superfamily member 10b)
- ISOC1 (isochorismatase domain containing 1)
- CSRP2 (cysteine and glycine rich protein 2)
- PPP1R7 (protein phosphatase 1 regulatory subunit 7)
- RNASEH2B (ribonuclease H2 subunit B)
- NLRP1 (NLR family pyrin domain containing 1)
- MESTP1 (mesoderm specific transcript pseudogene 1)
- TRAPPC2L (trafficking protein particle complex subunit 2L)
- CWF19L1 (CWF19 like cell cycle control factor 1)
- IPO9 (importin 9)
- PNO1 (partner of NOB1 homolog)
- MROH6 (maestro heat like repeat family member 6)
- MED10 (mediator complex subunit 10)
- FARP1 (FERM, ARH/RhoGEF and pleckstrin domain protein 1)
- DDX49 (DEAD-box helicase 49)
- SPC25 (SPC25 component of NDC80 kinetochore complex)
- PDCL3 (phosducin like 3)
- DNAJC21 (DnaJ heat shock protein family (Hsp40) member C21)
- TMSB4Y (thymosin beta 4 Y-linked)
- GMPPB (GDP-mannose pyrophosphorylase B)
- FDPS (farnesyl diphosphate synthase)
- DDX31 (DEAD-box helicase 31)
- SURF4 (surfeit 4)
- UBE2T (ubiquitin conjugating enzyme E2 T)
- NEURL4 (neuralized E3 ubiquitin protein ligase 4)
- UBE2D3 (ubiquitin conjugating enzyme E2 D3)
- RNF2 (ring finger protein 2)
- PLBD1 (phospholipase B domain containing 1)
- SMAD5 (SMAD family member 5)
- LPGAT1 (lysophosphatidylglycerol acyltransferase 1)
- PRPF38B (pre-mRNA processing factor 38B)
- HEXIM1 (HEXIM P-TEFb complex subunit 1)
- ILKAP (ILK associated serine/threonine phosphatase)
- RXRB (retinoid X receptor beta)
- SAP30 (Sin3A associated protein 30)
- UBE2Z (ubiquitin conjugating enzyme E2 Z)
- PDSS2 (decaprenyl diphosphate synthase subunit 2)
- WDHD1 (WD repeat and HMG-box DNA binding protein 1)
- NEMF (nuclear export mediator factor)
- PIGX (phosphatidylinositol glycan anchor biosynthesis class X)
- IRF2BP1 (interferon regulatory factor 2 binding protein 1)
- UBN1 (ubinuclein 1)
- TRIM33 (tripartite motif containing 33)
- WDR82 (WD repeat domain 82)
- KIF4A (kinesin family member 4A)
- CAMSAP3 (calmodulin regulated spectrin associated protein family member 3)
- NUDT9 (nudix hydrolase 9)
- NRF1 (nuclear respiratory factor 1)
- AP3D1 (adaptor related protein complex 3 subunit delta 1)
- VIS1 (viral integration site 1)
- CCNT1 (cyclin T1)
- KDM1B (lysine demethylase 1B)
- DDX19A (DEAD-box helicase 19A)

Link: https://cellmodelpassports.sanger.ac.uk/passports/SIDM01083
